Phenotype: apical plasma membrane
Species: Drosophila melanogaster
Database: FlyBase phenotype annotations (phenotypic class, or the anatomical structure affected)

Genes whose perturbation gives this phenotype (15):
- Blimp-1 (Blimp-1): Blimp-1<KG09531> (embryonic stage 16) PMID:26836303
- crb (crumbs): crb<11A22> (embryonic stage) PMID:37872795
- dpy (dumpy): dpy<olvR> (embryonic stage) PMID:37872795
- kkv (krotzkopf verkehrt): kkv<1> (embryonic stage 17) PMID:26836303
- Np (Notopleural): Np<P6> (embryonic stage) PMID:37872795
- pck (pickel): pck<G0012> (embryonic stage) PMID:37872795
- pio (piopio): pio<5M> (embryonic stage) PMID:37872795; pio<17C> (embryonic stage) PMID:37872795
- Rab5 (Rab5): Rab5<2> (somatic clone) PMID:25065756
- shi (shibire): shi<1> (heat sensitive) PMID:23921440; shi<unspecified> (somatic clone) PMID:25065756
- smog (smog): smog<null> (embryonic stage) PMID:35876688
- Taldo (Transaldolase): tal<pri-3> (embryonic stage 16) PMID:26836303
- Vha13 (Vacuolar H[+] ATPase 13kD subunit): Vha13<cnj-356> (third instar larval stage) PMID:25977367
- wol (wollknaeuel): wol<1> (germline clone) PMID:21199819
- wus (wurst): wus<G0162> PMID:17558392
- yrt (yurt): yrt<75> (embryonic stage) PMID:30082297
